# Smc5-Smc6 complex (GO:0030915)

Organism: Mus musculus
Source: miEAA, GO Annotations indirect mature

microRNAs (1):
- mmu-miR-425-5p
